# GOMF_NUCLEOSOME_BINDING

Organism: Mus musculus
Source: MSigDB 2026.2.Mm, GO molecular function

nucleosome binding

Members (56):
- Supt16 (SPT16, facilitates chromatin remodeling subunit)
- Mpo (myeloperoxidase)
- Cabin1 (calcineurin binding protein 1)
- Supt6 (SPT6, histone chaperone and transcription elongation factor)
- Rcc1 (regulator of chromosome condensation 1)
- Mllt6 (myeloid/lymphoid or mixed-lineage leukemia; translocated to, 6)
- Rnf168 (ring finger protein 168)
- H1f3 (H1.3 linker histone, cluster member)
- Gm20379 (predicted gene, 20379)
- Sirt6 (sirtuin 6)
- Hp1bp3 (heterochromatin protein 1, binding protein 3)
- Hmga2 (high mobility group AT-hook 2)
- H1f0 (H1.0 linker histone)
- Hmgn5 (high-mobility group nucleosome binding domain 5)
- Vrk1 (vaccinia related kinase 1)
- Znhit1 (zinc finger, HIT domain containing 1)
- Ezh1 (enhancer of zeste 1 polycomb repressive complex 2 subunit)
- Ezh2 (enhancer of zeste 2 polycomb repressive complex 2 subunit)
- Hmgn3 (high mobility group nucleosomal binding domain 3)
- H1f8 (H1.8 linker histone)
- Arid1a (AT-rich interaction domain 1A)
- Parp2 (poly (ADP-ribose) polymerase family, member 2)
- H1f6 (H1.6 linker histone, cluster member)
- H1f2 (H1.2 linker histone, cluster member)
- Macroh2a1 (macroH2A.1 histone)
- Chd1l (chromodomain helicase DNA binding protein 1-like)
- H1f9 (H1.9 linker histone)
- L3mbtl1 (L3MBTL1 histone methyl-lysine binding protein)
- Rnf169 (ring finger protein 169)
- H1f4 (H1.4 linker histone, cluster member)
- Rad51 (RAD51 recombinase)
- Rnf4 (ring finger protein 4)
- Smarca5 (SNF2 related chromatin remodeling ATPase 5)
- H1f5 (H1.5 linker histone, cluster member)
- H2az1 (H2A.Z variant histone 1)
- Smarca1 (SNF2 related chromatin remodeling ATPase 1)
- H1f10 (H1.10 linker histone)
- Pwwp3a (PWWP domain containing 3A, DNA repair factor)
- Actr6 (ARP6 actin-related protein 6)
- Parp1 (poly (ADP-ribose) polymerase family, member 1)
- Ssrp1 (structure specific recognition protein 1)
- Sap30l (SAP30-like)
- Hira (histone cell cycle regulator)
- Mllt10 (myeloid/lymphoid or mixed-lineage leukemia; translocated to, 10)
- Hmgn2 (high mobility group nucleosomal binding domain 2)
- Hmgn1 (high mobility group nucleosomal binding domain 1)
- Cfh (complement component factor h)
- Eed (embryonic ectoderm development)
- Nap1l4 (nucleosome assembly protein 1-like 4)
- Cgas (cyclic GMP-AMP synthase)
- Noc2l (NOC2 like nucleolar associated transcriptional repressor)
- Glyr1 (glyoxylate reductase 1 homolog (Arabidopsis))
- Arid1b (AT-rich interaction domain 1B)
- H1f1 (H1.1 linker histone, cluster member)
- Cfdp1 (craniofacial development protein 1)
- Dnttip1 (deoxynucleotidyltransferase, terminal, interacting protein 1)

Exact source: GO:0031491
